TRAF6 mediated IRF7 activation in TLR7 8 or 9 signaling
Rattus norvegicus, Reactome, Enrichment Map gene sets

Identifier: 10185785
Note: members projected from human orthologs

Genes (1):
Irf7
